gastrointestinal system disease
Drosophila melanogaster, Alliance of Genome Resources disease annotations

A disease of anatomical entity that is located in the gastrointestinal tract.

Identifier: DOID:77
Synonyms: alimentary system disease; Cholera Infantum; digestive system disease; digestive system diseases; digestive system disorder; Functional Gastrointestinal Disorder
Parent terms: is a disease of anatomical entity
Child terms with annotated genes: autoimmune disease of gastrointestinal tract (117); diarrhea (34); gastroenteritis (209); pancreas disease (482); hepatobiliary disease (950); mouth disease (345); intestinal disease (709); esophageal disease (167); stomach disease (255); Gastrointestinal Motility Disorders (16); Digestive System Abnormalities (78); Digestive System Neoplasms (825); Peritoneal Diseases (13); Gastrointestinal Neoplasms (764); Digestive System Fistula (11); Gastrointestinal defects and immunodeficiency syndrome (1)
Further genes annotated only to more specific terms: 1561
Evidence codes: IEA electronic annotation

Associated genes (57):
- Acer (Angiotensin-converting enzyme-related): implicated via orthology, IEA based on Ace (Rno)
- Ance (Angiotensin converting enzyme): implicated via orthology, IEA based on Ace (Rno)
- Apc (APC-like): implicated via orthology, IEA based on APC (Hsa)
- Apc2 (Adenomatous polyposis coli 2): implicated via orthology, IEA based on APC (Hsa)
- btl (breathless): marker via orthology, IEA based on Fgfr2 (Rno)
- CCAP-R (Crustacean cardioactive peptide receptor): implicated via orthology, IEA based on NPSR1 (Hsa)
- Ccn (Ccn): marker via orthology, IEA based on Ccn2 (Rno)
- CG11843 (uncharacterized protein): marker via orthology, IEA based on Cfd (Rno)
- CG16998 (uncharacterized protein): marker via orthology, IEA based on Cfd (Rno)
- CG30414 (uncharacterized protein): marker via orthology, IEA based on Cfd (Rno)
- CG43336 (uncharacterized protein): marker via orthology, IEA based on Cfd (Rno)
- ci (cubitus interruptus): marker via orthology, IEA based on GLI2 (Hsa), Gli2 (Rno), Gli3 (Rno)
- Cyp18a1 (Cytochrome P450 18a1): implicated via orthology, IEA based on CYP2C19 (Hsa)
- Cyp303a1 (Cytochrome P450 303a1): implicated via orthology, IEA based on CYP2C19 (Hsa)
- Cyp304a1 (Cytochrome P450 304a1): implicated via orthology, IEA based on CYP2C19 (Hsa)
- Cyp305a1 (Cytochrome P450 305a1): implicated via orthology, IEA based on CYP2C19 (Hsa)
- dpn (deadpan): marker via orthology, IEA based on Hes1 (Rno)
- dpp (decapentaplegic): marker via orthology, IEA based on Bmp4 (Rno); IEA based on BMP4 (Hsa)
- Eph (Eph receptor tyrosine kinase): marker via orthology, IEA based on Ephb2 (Rno)
- Ercc1 (Ercc1): marker via orthology, IEA based on ERCC1 (Hsa)
- GlyT (Glycine transporter): implicated via orthology, IEA based on SLC6A14 (Hsa)
- hh (hedgehog): marker via orthology, IEA based on Shh (Rno); IEA based on SHH (Hsa) | implicated via orthology, IEA based on SHH (Hsa)
- htl (heartless): marker via orthology, IEA based on Fgfr2 (Rno)
- Ire1 (Inositol-requiring enzyme-1): implicated via orthology, IEA based on Ern1 (Rno)
- Msh6 (Msh6): implicated via orthology, IEA based on MSH6 (Hsa)
- Mvl (Malvolio): implicated via orthology, IEA based on SLC11A1 (Hsa)
- N (Notch): implicated via orthology, IEA based on Notch1 (Rno)
- nec (necrotic): implicated via orthology, IEA based on SERPINC1 (Hsa)
- Nhe2 (Na[+]/H[+] hydrogen exchanger 2): implicated via orthology, IEA based on SLC9A3 (Hsa)
- Oatp33Ea (Organic anion transporting polypeptide 33Ea): marker via orthology, IEA based on SLCO1B3 (Hsa)
- Oatp58Da (Organic anion transporting polypeptide 58Da): marker via orthology, IEA based on SLCO1B3 (Hsa)
- Oatp58Db (Organic anion transporting polypeptide 58Db): marker via orthology, IEA based on SLCO1B3 (Hsa)
- Oatp58Dc (Organic anion transporting polypeptide 58Dc): marker via orthology, IEA based on SLCO1B3 (Hsa)
- Prestin (prestin): implicated via orthology, IEA based on SLC26A9 (Hsa)
- Pvr (PDGF- and VEGF-receptor related): implicated via orthology, IEA based on KIT (Hsa)
- run (runt): implicated via orthology, IEA based on RUNX3 (Hsa)
- RunxA (Runt related A): implicated via orthology, IEA based on RUNX3 (Hsa)
- RunxB (Runt related B): implicated via orthology, IEA based on RUNX3 (Hsa)
- ry (rosy): implicated via orthology, IEA based on Xdh (Rno)
- Spn27A (Serpin 27A): implicated via orthology, IEA based on SERPINC1 (Hsa)
- Spn28B (Serpin 28B): implicated via orthology, IEA based on SERPINC1 (Hsa)
- Spn28Da (Serpin 28Da): implicated via orthology, IEA based on SERPINC1 (Hsa)
- Spn28Db (Serpin 28Db): implicated via orthology, IEA based on SERPINC1 (Hsa)
- Spn28Dc (Serpin 28Dc): marker via orthology, IEA based on SERPINE1 (Hsa)
- Spn28F (Serpin 28F): implicated via orthology, IEA based on SERPINC1 (Hsa)
- Spn31A (Serpin 31A): implicated via orthology, IEA based on SERPINC1 (Hsa)
- Spn38F (Serpin 38F): implicated via orthology, IEA based on SERPINC1 (Hsa)
- Spn42Dd (Serpin 42Dd): implicated via orthology, IEA based on SERPINC1 (Hsa)
- Spn43Aa (Serpin 43Aa): implicated via orthology, IEA based on SERPINC1 (Hsa)
- Spn47C (Serpin 47C): implicated via orthology, IEA based on SERPINC1 (Hsa)
- Spn53F (Serpin 53F): implicated via orthology, IEA based on SERPINC1 (Hsa)
- Spn88Ea (Serpin 88Ea): implicated via orthology, IEA based on SERPINC1 (Hsa)
- Spn88Eb (Serpin 88Eb): implicated via orthology, IEA based on SERPINC1 (Hsa)
- spo (spook): implicated via orthology, IEA based on CYP1A1 (Hsa)
- spok (spookier): implicated via orthology, IEA based on CYP1A1 (Hsa)
- Tsf2 (Transferrin 2): implicated via orthology, IEA based on TF (Hsa)
- Xbp1 (X box binding protein-1): marker via orthology, IEA based on Xbp1 (Rno)
